Organism: Homo sapiens
Source: DisGeNET, all sources
Class: Congenital Abnormality

Score 0.1 to 0.3 (60):
ARL3, ARVCF, RERE, BBS1, COMT, EVC, GABRD, GLI1, GP1BB, PDE6D, PIK3CA, RREB1, SHH, SKI, SMO, TBX1, HIRA, UFD1, OFD1, KCNAB2, SEC24C, CEP104, KIAA0586, KIAA0753, PIBF1,
EBP, ZNF423, KATNIP, TCTN3, ABCA12, B9D1, TMEM216, TMEM138, DYNC2LI1, AHI1, MKS1, INPP5E, CC2D2A, PRDM16, LMBR1, PORCN, TMEM237, CPLANE1, CCDC28B, TMEM231, TCTN1, BBS10, CSPP1, TCTN2, CEP290,
ARMC9, TMEM67, CEP41, EVC2, CEP120, ARL13B, HYLS1, JMJD1C, FAM149B1, KIF7

Score below 0.1, mostly text-mined (1):
- GLI3 (GLI family zinc finger 3)

Disease: Polydactyly of toes
UMLS: C0158734
